Organism: Homo sapiens
Source: Harmonizome dataset CCLE Cell Line Gene Expression Profiles
Set type: cell line
Association: gene-cell line associations by differential expression of gene across cell lines
Measurement: gene expression by microarray

High expression (396):
DYDC2, LINC00518, LOC157273, POLR3H, LOC100506258, HCCAT5, CD5L, TRIM48, SNU13, SAGE1, NAGA, C22orf46P, CCDC134, NDUFA6, PMM1, ZNF697, SPATA31D1, LUZP4, XPNPEP3, LINC02915, LOC100132735, RADIL, PPY, LOC100506459, LOC100507477,
ANGPTL7, SLC25A17, IMMP2L, CAPN3, RNF125, SSX5, LOC285000, SPECC1, RANGAP1, LINC00520, MGC16025, FGF13, KCNN2, DNAH6, MYOT, KIAA1210, RTL9, BCAS3, PCLO, ST13, IQCF4P, KLHL21, RPL10L, VPS13D, POLR2F,
LOC100505592, LAMTOR5, RBX1, SMDT1, SUFU, PHF5A, SSX1, GBA3, BMX, KRT27, DESI1, LRGUK, WDR46, HSPA4, KIN, ARIH2, WDR3, CAHM, POLDIP3, KCNAB1, LOC100507599, COL11A2, ENTHD1, MAT1A, ATP1A1-AS1,
TIMMDC1, SPAG9, ZCCHC17, LPP-AS2, PMP2, PLP1, IDI2-AS1, TIMM8A, LOC100506895, MYOZ2, AXDND1, RNF17, NKIRAS1, LOC340357, LINC00589, MAGEC2, C8orf48, TMEM177, SPRING1, LURAP1, CCN3, OMG, MYL1, CFAP95, TMEM232,
RDH8, LOC100507194, MXI1, STK32A, OTUD7B, SORT1, EBNA1BP2, SLAMF9, HHAT, FER, ATOX1, SLC39A12, LOC100507065, GJB1, IGSF3, GAL3ST4, SLC2A11, TEX56P, NAA11, FMN1, CITED1, S100B, FAM133A, RLBP1, TIGD7,
RCHY1, CRTAP, TEX11, PRR7, PEX5L, CNDP1, BECN1, LOC100506358, PARD6G, MAGEB6, FILIP1, TEKT5, MMACHC, VAT1, XRCC4, LOC728024, TBC1D16, MAGEB1, LOC100289361, UCN2, L3MBTL2, RPUSD3, MGC16275, PRAME, IGSF8,
KRTAP3-2, SKIC8, ATP6V0D2, MOG, HMG20B, CMC1, LHFPL1, ARHGEF11, CA8, MELTF, HPS5, TTYH2, GFOD1, KIAA1755, MBL2, LOC646268, MLANA, MC1R, GLUD2, ABCD1, INPP4B, SPCS1, DSTYK, MARCHF3, CPXCR1,
TIGD4, GPR137B, TTLL4, ZNF689, ITPR1, DUSP3, CCDC152, ADGRG7, SLC5A9, ITIH3, FLJ41757, REDIC1, SHC4, DPH3, SLC27A3, FYCO1, CENPM, NOL6, AFF4, MCC, LVRN, MAGEB2, SPATA2, AFAP1L1, TOB2,
GOSR2, SSX3, PCDHGA1, C4orf54, KRTAP7-1, ABCB5, ARHGAP5-AS1, APOLD1, SNHG9, MAGEA8, PFKFB4, PSMC3IP, GSTO1, PRDM7, NPL, NPY6RP, TRIM33, ABCG5, KCNJ10, CSF2RA, URB1-DT, LOC151760, PRELID1, TXK, GYG2,
RARS1, SLC23A2, NLGN1, C2orf80, COX7B2, PICK1, RAB7A, ZBED11, SLC1A4, LOC100506691, GPR19, DIPK1C, LNP1, LYRM2, HTR7P1, SOX6, CHL1-AS2, DNASE2B, GDAP2, CREBL2, LRAT, UQCRQ, UBL7, FOXR2, HMGXB3,
MRGPRX3, LINC00052, HSPA6, TMEM164, XYLB, G6PC3, RHOC, SPMIP3, PCMT1, PMEL, OR7A5, THAP6, BAAT, ARPC1B, DNLZ, G3BP2, PIK3R3, NPPC, SHTN1, CHSY3, GAPDHS, ANKS1A, TTC1, BIN3, C10orf90,
GNAI3, VCF1, IFI35, SH3BP5, TMEM255A, MFSD12, CCDC140, PHB1, NPFFR2, KRT10-AS1, SF3B5, CA14, MMP8, FKBP1A, COPA, PSMB4, RAB5C, ROPN1, SCN7A, LRRC15, SERPINA5, SLC11A2, PDZRN3, SOAT1, MPZ,
RAD54L2, TMEM115, WIPI1, SPACA3, DDX20, ZNF208, METTL6, RPS19BP1, HSPA2, SYNPO2L, AKR1D1, AP2S1, ANKRD28, MBP, SLC25A38, BEST1, SLC6A8, KAT2B, ETF1, PLXND1, NGFR, CPN1, IFT81, SLC25A14, SPATS1,
TGM7, SNX24, EFTUD2, SOX10, TMTC2, IL1RAPL1, IL5RA, CTTN, PPFIA1, CHIC1, DCT, SREBF2, GPR65, KANK1, INMT, FAM167B, ZNF280B, ASB9, CDKN1C, VXN, HARS1, FADD, SH2D1B, PLXNB3, RPS6KA5,
ATP6V0A4, DPPA4, RPP14, PLA2G6, TAF7L, MPLKIP, TPST1, SLC19A3, FSTL5, PHACTR1, CNBD1, SNCA, INPP5F, PNLIPRP3, SASH1, CRADD, FTSJ3, GNS, LORICRIN, RPH3A, CYREN, MRO, GPR143, SEMA6A, PLPP4,
COL9A3, ECHDC1, ARMC9, PDZD11, ST3GAL6, SLC19A2, DTWD2, LOC401068, TYR, EXTL1, HACL1, ASAH1, NHP2, KRTAP4-4, TRIM63, CNTN6, PRR19, PLN, MAF, TOMM7, BBS12

Low expression (326):
KMT5B, NDUFV1, NDUFS8, KDM2A, NCBP3, UBXN4, RTN3, ADAM32, CYP21A2, CUL5, DNAJC21, RETN, RPS6KB2, BRD1, NDST3, MCUB, RBM4B, MIEF2, RSF1, TTC9C, HID1, SNHG15, NCOR1, OTULIN, DPEP1,
EMSY, COX8A, PISD, ZBTB35, MTMR6, ACSM1, PRKAG2, DOK5, EIF4ENIF1, MITD1, VAMP2, AVP, RELA, TIGD3, RHOT1, QRICH2, MEN1, OSBP, UNKL, NIPBL, ZBTB3, GLOD4, SPCS2, INTS4P1, BRD9,
UCHL3, DHCR7, CRKL, PF4, YWHAH, LOC100130428, SIX4, LOC283335, MRPL11, FIBP, SPNS2, NEK3, TAS2R41, ABR, SNAP91, WDR70, SERPINF2, PPP6R2, CLDN5, PRDM10, TENT4A, MEAF6, LRRN4, RAB3GAP1, TAS2R8,
BBS1, SH3TC1, TARS1, SBF1, TSPAN8, DRD1, OR6B1, SETD7, STT3A, AP5B1, THAP2, LOC100129620, MGAT3, CCDC127, PCNX3, CTDNEP1, TFCP2, SETD1B, VAX2, STX1B, KMT2A, KLRD1, TUBA4B, N4BP3, MRPL49,
KRTAP19-3, ZNF451, PEX13, FAM219B, POLD3, MTMR3, ADAMTS16, KAT5, PCDHB4, MTMR12, BCR, ARVCF, CPSF7, LINC00112, CBLC, BTBD17, TUBAL3, CCS, UQCR10, ALKBH5, TOX, CAMKK2, RUNX1T1, ALDOC, TMEM267,
USP35, SELENOO, SSPOP, PITPNM3, ZMYM2, CDK2AP2, TET3, CPA1, PNP, HRH4, SHPK, SPACA4, ABCA2, FCHSD2, LRG1, N4BP2L2-IT2, LYG1, SART3, ERMAP, ELF5, OCLM, N4BP2L2, PANX2, CACNA1I, R3HDM1,
MC3R, ZNF35, WDR49, CREBZF, AMER1, RIMOC1, PRL, SFXN5, LZTR1, DUOXA2, PAFAH1B2, POGLUT2, LOC100507217, MZT2B, SACK1F, HIC2, CAPN1, SGCZ, SCYL1, ADPRHL1, METTL16, LOC100506403, DARS1, STX5, ATAD2B,
GDPD3, RICTOR, LGI4, AHSA2P, LOC285627, ZNF510, RCE1, KHDC1L, LMO3, TMEM52B, PDS5B, ATP4A, ETS2, MPST, GRIK3, TST, OTC, MAPK11, REXO6P, PCGEM1, LOC100505776, RIMS1, ACY3, CDH26, MAP3K21,
FBRSL1, MOV10L1, IL26, MIDN, UBE2G1, PHKB, ZZEF1, SLC5A10, NAA40, EXOC3, CD86, MACROD1, C20orf181, BKGD, SIPA1L3, PAK1, ZDHHC5, NEURL4, PRR5L, ATP1B2, PKDREJ, CCL25, SRD5A1, SLC6A5, CLEC4A,
TLE5, LOC100505650, SKP2, RBM4, OTUB1, TREML1, RAB42, RAD9A, NADK2, MUS81, PRLR, DCUN1D2, H1-0, MARK2, C8orf82, MRPL36, GUCY1A2, SNORD8, CEBPG, TRA2A, ICE1, NRXN2, CHD2, ACTA1, RAC3,
HYOU1, INTS5, FANK1, FAU, NLGN2, SIRPB1, CAMKMT, GSE1, CERS6, CNTROB, EEF1AKMT1, NOXO1, LGALS4, CENATAC, CHD3, FRMD8, PRSS1, NR0B2, NFRKB, MRE11, SPTBN4, BANP, C1RL-AS1, SEL1L3, INHA,
FGF20, GOLPH3, PARD3, ACRV1, KDM8, PPA2, DGKA, NME3, RAPSN, CDK5R2, PITPNB, POLR2G, POU2AF2, MELTF-AS1, FOXD2, MPHOSPH8, BCL3, UNC93B1, IFNE, PRDM12, BUD13, PRODH2, TAS2R16, MARCHF6, TAT,
SNHG29, LOC90834, TTPA, PPP2R2C, HHLA1, SLA, DDX10, ABHD16B, SLC38A1, CD300LD-AS1, APOH, MKNK2, FBXW4P1, MAP3K20, RNF169, SPMIP8, ATP2C2, SESN2, NKX3-1, PAN3, ADAMTS9-AS1, GPR162, DOK4, ATPSCKMT, ZDHHC8,
POU6F1

Gene set: SKMEL2
